Phytophthora hibernalis: curated Gene Ontology annotations
Source: UniProt-GOA
Evidence codes: EXP inferred from experiment

extracellular region (cellular component, GO:0005576)
- P85174 (Alpha-elicitin hibernalin): located in, EXP PMID:17977856
